# Moebius syndrome

Organism: Homo sapiens
Source: Enrichr library Rare Diseases AutoRIF ARCHS4 Predictions
Set type: genes associated with a disease
Resource: https://amp.pharm.mssm.edu/geneshot/

Genes (200):
ABCA2, ABL1, ACAP3, ACO2, ACTR1A, ADD1, ADGRB2, ADGRL1, AGAP1, AGAP3, ALDH4A1, AP2B1, AP3D1, APBB1, APLP1, APP, ARHGAP21, ARHGAP33, ARHGAP35, ARHGEF10L, ARHGEF11, ARHGEF25, ARL8A, ATN1, ATP1A3,
ATP2A2, ATP6V0A1, ATP9A, ATRN, B4GALNT4, BAG6, BCAR1, BCL2L2, BOK, BRSK1, CADM3, CADM4, CALM3, CDC42BPB, CDC42EP4, CDK16, CELF3, CELSR2, CEP170B, CIC, CLIP2, CLIP3, CLPTM1, CLSTN3, CNOT12,
CTIF, DAB2IP, DAG1, DCLK1, DCTN1, DGCR2, DIRAS1, DLG4, DNAJB2, DNAJC5, DUSP8, DVL1, DVL3, DYNC1H1, DYNC1LI2, DYNLL2, ENO2, EPB41L1, FADS2, FAM168A, FAM168B, FAM219A, FSCN1, GABARAPL1, GDI1,
GGT7, GNAO1, GNB1, GNL1, GPC1, GPRC5B, GRINA, HDAC5, HS6ST1, IGSF8, KIF1A, KIF1B, KIF1C, KIF3C, KLC1, KLC2, LDHD, LMTK3, LSS, LYNX1, MAP1A, MAP2, MAP4, MAP7D1, MAPK8IP1,
MAPRE3, MAPT, MAST2, MCF2L, MEGF8, MFN2, MINK1, MLLT1, MPRIP, MRAS, MTCL2, MTSS2, MVB12B, MYO18A, NACAD, NACC2, NCAM1, NCOR2, NCS1, NDFIP1, NDRG2, NDRG4, NDST1, NFASC, NFE2L1,
NFIX, NLGN2, NRXN2, NSG2, NUCB1, NYAP1, OGDH, PACS2, PAFAH1B1, PC, PCBP4, PHLDB1, PIP5K1C, PKD1, PLD3, PLEKHG5, PLEKHM2, PLPPR2, PLXNA1, PPFIA3, PPP2R5B, PRKACA, PRRC2B, PTMS, PTPN23,
PTPRS, RAB11B, RAB3A, RAB5B, RALGDS, RIMS3, RNF187, RP5-1187M17.10, RTL8C, RTN4, RUSC2, SBF1, SCAF1, SEPTIN3, SEPTIN5, SEZ6L2, SHISA4, SLC22A17, SLC25A23, SORT1, SPTAN1, SPTBN2, SREBF2, STMN3, STXBP1,
SYNPO, SYT11, TAOK2, TBC1D9B, TEF, THRA, TMEM184B, TMEM63B, TNPO2, TOLLIP, TOM1L2, TP53INP2, TSPAN9, TTYH3, TUBB2A, UBA1, VAT1, VAV2, WBP2, YWHAG, ZBTB47, ZC3H7B, ZCCHC24, ZMIZ1, ZNF358
